Organism: Rattus norvegicus
Source: Rat Genome Database disease ontology annotations
Evidence codes: ISO sequence orthology

Genes annotated directly (1):
- Ager (advanced glycosylation end product-specific receptor): ISO PMID:17427284

Disease: diabetic polyneuropathy
Identifier: DOID:12785
Synonyms: diabetes mellitus with polyneuropathy; polyneuropathy in diabetes
Parent terms: is a diabetic neuropathy
